Phenotype: Optic atrophy
Organism: Homo sapiens
Source: Human Phenotype Ontology gene annotations (part 3 of 3)
Atrophy of the optic nerve. Optic atrophy results from the death of the retinal ganglion cell axons that comprise the optic nerve and manifesting as a pale optic nerve on fundoscopy.
Identifier: HP:0000648
Synonyms: Optic nerve atrophy; Optic-nerve degeneration
Parent terms: is a Abnormal optic disc morphology
Child terms with annotated genes: Optic atrophy from cranial nerve compression (4)

Genes with this phenotype in their diseases, continued:
- POLR3K: leukodystrophy, hypomyelinating, 21 (OMIM:619310, 1/2)
- POMGNT1 (protein O-linked mannose N-acetylglucosaminyltransferase 1 (beta 1,2-)): Muscle-eye-brain disease (ORPHA:588, very frequent); Retinitis pigmentosa (ORPHA:791, very frequent); Walker-Warburg syndrome (ORPHA:899, very frequent); 3 more
- POMGNT2: Walker-Warburg syndrome (ORPHA:899, very frequent)
- POMK: Walker-Warburg syndrome (ORPHA:899, very frequent); Congenital muscular dystrophy with cerebellar involvement (ORPHA:370959, occasional)
- POMT1: Muscle-eye-brain disease (ORPHA:588, very frequent); muscular dystrophy-dystroglycanopathy (congenital with brain and eye anomalies), type A1 (OMIM:236670, 1/2); Walker-Warburg syndrome (ORPHA:899, very frequent); 1 more
- POMT2: Muscle-eye-brain disease (ORPHA:588, very frequent); muscular dystrophy-dystroglycanopathy (congenital with brain and eye anomalies), type A1 (OMIM:236670, 1/2); Walker-Warburg syndrome (ORPHA:899, very frequent); 1 more
- PORCN: focal dermal hypoplasia (OMIM:305600)
- POU3F4: Xq21 microdeletion syndrome (ORPHA:1435, frequent)
- PPIB: Autosomal dominant optic atrophy, classic form (ORPHA:98673, very frequent)
- PPP1R21: neurodevelopmental disorder with hypotonia, facial dysmorphism, and brain abnormalities (OMIM:619383, 2/6)
- PPP3CA: Non-specific early-onset epileptic encephalopathy (ORPHA:442835, very rare)
- PPT1: neuronal ceroid lipofuscinosis 1 (OMIM:256730)
- PRCD (photoreceptor disc component): Retinitis pigmentosa (ORPHA:791, very frequent)
- PRDM16: 1p36 deletion syndrome (ORPHA:1606, occasional)
- PRICKLE3: Leber Optic Atrophy, Susceptibility To (OMIM:308905)
- PRKAR1A: Acrodysostosis 1 with or without hormone resistance (OMIM:101800)
- PRKCZ: 1p36 deletion syndrome (ORPHA:1606, occasional)
- PROM1: Retinitis pigmentosa (ORPHA:791, very frequent)
- PRPF3: Retinitis pigmentosa (ORPHA:791, very frequent)
- PRPF31: Retinitis pigmentosa (ORPHA:791, very frequent)
- PRPF4: Retinitis pigmentosa (ORPHA:791, very frequent)
- PRPF6: Retinitis pigmentosa (ORPHA:791, very frequent)
- PRPF8: Retinitis pigmentosa (ORPHA:791, very frequent)
- PRPH2: Retinitis pigmentosa (ORPHA:791, very frequent)
- PRPS1: X-linked Charcot-Marie-Tooth disease type 5 (ORPHA:99014, very frequent); Arts syndrome (OMIM:301835); Lethal ataxia with deafness and optic atrophy (ORPHA:1187, very frequent); 1 more
- PRUNE1: neurodevelopmental disorder with microcephaly, hypotonia, and variable brain anomalies (OMIM:617481, 2/4); PRUNE1-related neurological syndrome (ORPHA:544469, occasional)
- PSAP: Metachromatic leukodystrophy, adult form (ORPHA:309271, frequent); Metachromatic leukodystrophy, juvenile form (ORPHA:309263, frequent); combined PSAP deficiency (OMIM:611721, occasional); 2 more
- PTCD3: combined oxidative phosphorylation deficiency 51 (OMIM:619057, 1/1)
- PTPMT1: neurodevelopmental disorder with ataxia and brain abnormalities (OMIM:621199, 3/3)
- PTPN22: Giant cell arteritis (ORPHA:397, occasional)
- RAB11B: neurodevelopmental disorder with ataxic gait, absent speech, and decreased cortical white matter (OMIM:617807, 1/5)
- RAB18: Warburg micro syndrome 3 (OMIM:614222, 8/8); Micro syndrome (ORPHA:2510, very frequent)
- RAB23: RAB23-related Carpenter syndrome (OMIM:201000)
- RAB3GAP1: Warburg micro syndrome 1 (OMIM:600118, 1/7); Micro syndrome (ORPHA:2510, very frequent)
- RAB3GAP2 (RAB3 GTPase activating non-catalytic protein subunit 2): Warburg micro syndrome 2 (OMIM:614225); Micro syndrome (ORPHA:2510, very frequent)
- RBL2: Brunet-Wagner neurodevelopmental syndrome (OMIM:619690, 1/2)
- RBM10: TARP syndrome (OMIM:311900, occasional); TARP syndrome (ORPHA:2886, very rare)
- RBMX: intellectual developmental disorder, X-linked, syndromic, Gustavson type (OMIM:309555); Severe X-linked intellectual disability, Gustavson type (ORPHA:3078, very frequent)
- RBP3: Retinitis pigmentosa (ORPHA:791, very frequent)
- RDH12: Retinitis pigmentosa (ORPHA:791, very frequent)
- RECQL4: Baller-Gerold syndrome (OMIM:218600)
- REEP6: Retinitis pigmentosa (ORPHA:791, very frequent)
- REL: 2p15p16.1 microdeletion syndrome (ORPHA:261349, very frequent)
- RERE: 1p36 deletion syndrome (ORPHA:1606, occasional); RERE-related neurodevelopmental syndrome (ORPHA:494344, occasional); neurodevelopmental disorder with or without anomalies of the brain, eye, or heart (OMIM:616975, 2/10)
- RFC1 (replication factor C subunit 1): Cerebellar ataxia with neuropathy and bilateral vestibular areflexia syndrome (ORPHA:504476, frequent)
- RGR: Retinitis pigmentosa (ORPHA:791, very frequent)
- RHO: Retinitis pigmentosa (ORPHA:791, very frequent)
- RHOA: ectodermal dysplasia with facial dysmorphism and acral, ocular, and brain anomalies (OMIM:618727, 1/7)
- RLBP1: Retinitis pigmentosa (ORPHA:791, very frequent)
- RNF170: spastic paraplegia 85, autosomal recessive (OMIM:619686, 7/7)
- RNF216: Cerebellar ataxia-hypogonadism syndrome (ORPHA:1173, very frequent)
- RNU4-2: Retinitis pigmentosa (ORPHA:791, very frequent)
- RNU6-1: Retinitis pigmentosa (ORPHA:791, very frequent)
- RNU6-2: Retinitis pigmentosa (ORPHA:791, very frequent)
- RNU6-8: Retinitis pigmentosa (ORPHA:791, very frequent)
- RNU6-9: Retinitis pigmentosa (ORPHA:791, very frequent)
- RNU7-1: Aicardi-Goutieres syndrome 9 (OMIM:619487, 1/16)
- ROM1: Retinitis pigmentosa (ORPHA:791, very frequent)
- RP1: Retinitis pigmentosa (ORPHA:791, very frequent)
- RP1L1: Retinitis pigmentosa (ORPHA:791, very frequent)
- RP2 (RP2 activator of ARL3 GTPase): Retinitis pigmentosa (ORPHA:791, very frequent)
- RP9: Retinitis pigmentosa (ORPHA:791, very frequent)
- RPE65: Retinitis pigmentosa (ORPHA:791, very frequent)
- RPGR (retinitis pigmentosa GTPase regulator): Retinitis pigmentosa (ORPHA:791, very frequent)
- RPGRIP1: Meckel syndrome (ORPHA:564, frequent); Leber congenital amaurosis 6 (OMIM:613826, 2/10)
- RPGRIP1L: Meckel syndrome (ORPHA:564, frequent)
- RPIA: ribose-5-P isomerase deficiency (OMIM:608611)
- RPS6KA3: Coffin-Lowry syndrome (ORPHA:192, occasional)
- RREB1: 22q11.2 deletion syndrome (ORPHA:567, occasional)
- RRM1 (ribonucleotide reductase catalytic subunit M1): Autosomal recessive progressive external ophthalmoplegia (ORPHA:254886, occasional)
- RRM2B: Rod-Cone Dystrophy, Sensorineural Deafness, and Fanconi-Type Renal Dysfunction (OMIM:268315, 1/6)
- RSPO2: Tetraamelia-multiple malformations syndrome (ORPHA:3301, frequent)
- RXYLT1: Walker-Warburg syndrome (ORPHA:899, very frequent)
- SAG: Retinitis pigmentosa (ORPHA:791, very frequent)
- SARDH (sarcosine dehydrogenase): Sarcosinemia (ORPHA:3129, occasional)
- SAXO6: Retinitis pigmentosa (ORPHA:791, very frequent)
- SBF2: Charcot-Marie-Tooth disease type 4B2 (ORPHA:99956, occasional)
- SCAPER: Retinitis pigmentosa (ORPHA:791, very frequent)
- SCN1A: Non-specific early-onset epileptic encephalopathy (ORPHA:442835, very rare)
- SCN3A: Non-specific early-onset epileptic encephalopathy (ORPHA:442835, very rare)
- SCN8A: Non-specific early-onset epileptic encephalopathy (ORPHA:442835, very rare)
- SCO1: mitochondrial complex IV deficiency, nuclear type 1 (OMIM:220110, 2/2)
- SCO2: mitochondrial complex IV deficiency, nuclear type 1 (OMIM:220110, 2/2)
- SCYL1: Acute infantile liver failure-cerebellar ataxia-peripheral sensory motor neuropathy syndrome (ORPHA:466794, very rare)
- SCYL2: arthrogryposis multiplex congenita 4, neurogenic, with agenesis of the corpus callosum (OMIM:618766, 4/4)
- SDHA: neurodegeneration with ataxia and late-onset optic atrophy (OMIM:619259, 4/4); mitochondrial complex II deficiency, nuclear type 1 (OMIM:252011)
- SEC23A: craniolenticulosutural dysplasia (OMIM:607812, occasional)
- SEC24C: 22q11.2 deletion syndrome (ORPHA:567, occasional)
- SEC31A: neurodevelopmental disorder with spastic quadriplegia, optic atrophy, seizures, and structural brain anomalies (OMIM:618651, 2/2)
- SEL1L: neurodevelopmental disorder with hypotonia, poor growth, dysmorphic facies, and agammaglobulinemia (OMIM:621068, 2/4)
- SELENOI: spastic paraplegia 81, autosomal recessive (OMIM:618768, 1/4)
- SEMA3E: CHARGE syndrome (ORPHA:138, frequent)
- SEMA4A: Retinitis pigmentosa (ORPHA:791, very frequent)
- SERAC1: 3-methylglutaconic aciduria with deafness, encephalopathy, and Leigh-like syndrome (OMIM:614739); MEGDEL syndrome (ORPHA:352328, occasional)
- SH3BP2: Cherubism (ORPHA:184, occasional)
- SH3TC2: Charcot-Marie-Tooth disease type 4C (ORPHA:99949, very rare)
- SIL1: Marinesco-Sjögren syndrome (ORPHA:559, occasional)
- SKI: 1p36 deletion syndrome (ORPHA:1606, occasional)
- SLC13A5: Non-specific early-onset epileptic encephalopathy (ORPHA:442835, very rare)
- SLC19A2: Thiamine-responsive megaloblastic anemia syndrome (ORPHA:49827, frequent); thiamine-responsive megaloblastic anemia syndrome (OMIM:249270)
- SLC1A2: Non-specific early-onset epileptic encephalopathy (ORPHA:442835, very rare)
- SLC25A19: Amish lethal microcephaly (ORPHA:99742, very frequent); Amish lethal microcephaly (OMIM:607196, 1/1)
- SLC25A46: pontocerebellar hypoplasia, type 1E (OMIM:619303, 2/4); Pontocerebellar hypoplasia type 1 (ORPHA:2254, frequent); neuropathy, hereditary motor and sensory, type 6B (OMIM:616505, 3/6)
- SLC29A3: Dysosteosclerosis (ORPHA:1782, very frequent)
- SLC30A9: psychomotor regression-oculomotor apraxia-movement disorder-nephropathy syndrome (OMIM:617595, 1/1)
- SLC38A3: Non-specific early-onset epileptic encephalopathy (ORPHA:442835, very rare)
- SLC39A14: hyperostosis cranialis interna (OMIM:144755)
- SLC44A1: neurodegeneration, childhood-onset, with ataxia, tremor, optic atrophy, and cognitive decline (OMIM:618868, 4/4)
- SLC52A2: Brown-Vialetto-van Laere syndrome 2 (OMIM:614707, occasional)
- SLC6A9: atypical glycine encephalopathy (OMIM:617301, 12/20)
- SLC7A14: Retinitis pigmentosa (ORPHA:791, very frequent)
- SMCHD1: Hyposmia-nasal and ocular hypoplasia-hypogonadotropic hypogonadism syndrome (ORPHA:2250, occasional)
- SMOC1: Microphthalmia with limb anomalies (ORPHA:1106, frequent)
- SNAP29: CEDNIK syndrome (ORPHA:66631, frequent)
- SNAPIN: neurodevelopmental disorder with structural brain abnormalities and craniofacial abnormalities (OMIM:621393, 1/1)
- SNF8: neurodevelopmental disorder plus optic atrophy (OMIM:620784, 3/4)
- SNRNP200: Retinitis pigmentosa (ORPHA:791, very frequent)
- SNX10: autosomal recessive osteopetrosis 8 (OMIM:615085, 8/8)
- SON: ZTTK syndrome (OMIM:617140); ZTTK syndrome (ORPHA:500150, occasional)
- SOST (sclerostin): Craniodiaphyseal dysplasia (ORPHA:1513, occasional); craniodiaphyseal dysplasia, autosomal dominant (OMIM:122860); Sclerosteosis (ORPHA:3152, occasional); 1 more
- SOX5: Developmental and speech delay due to SOX5 deficiency (ORPHA:313892, frequent); Lamb-Shaffer syndrome (OMIM:616803)
- SP7: Craniodiaphyseal dysplasia (ORPHA:1513, occasional)
- SPATA7: Retinitis pigmentosa (ORPHA:791, very frequent)
- SPEN: 1p36 deletion syndrome (ORPHA:1606, occasional)
- SPG7: Spastic paraplegia type 7 (ORPHA:99013, frequent); hereditary spastic paraplegia 7 (OMIM:607259, 1/42)
- SRD5A3: SRD5A3-CDG (ORPHA:324737, very frequent); SRD5A3-congenital disorder of glycosylation (OMIM:612379, 5/7)
- SSBP1: optic atrophy 13 with retinal and foveal abnormalities (OMIM:165510, 18/18)
- ST3GAL5: GM3 synthase deficiency (OMIM:609056)
- STAMBP: microcephaly-capillary malformation syndrome (OMIM:614261, 6/8)
- STT3B: STT3B-congenital disorder of glycosylation (OMIM:615597, 1/1); STT3B-CDG (ORPHA:370924, frequent)
- SUMF1: Multiple sulfatase deficiency (ORPHA:585, frequent)
- SURF1: mitochondrial complex IV deficiency, nuclear type 1 (OMIM:220110, 2/2)
- SV2A: developmental and epileptic encephalopathy 113 (OMIM:620772, 2/2)
- SYNGAP1: Non-specific early-onset epileptic encephalopathy (ORPHA:442835, very rare)
- SYNJ1: Non-specific early-onset epileptic encephalopathy (ORPHA:442835, very rare)
- SZT2: Non-specific early-onset epileptic encephalopathy (ORPHA:442835, very rare)
- TACO1 (translational activator of cytochrome c oxidase I): mitochondrial complex IV deficiency, nuclear type 1 (OMIM:220110, 2/2); mitochondrial complex IV deficiency, nuclear type 8 (OMIM:619052, 2/3)
- TANGO2: Recurrent metabolic encephalomyopathic crises-rhabdomyolysis-cardiac arrhythmia-intellectual disability syndrome (ORPHA:480864, occasional); recurrent metabolic encephalomyopathic crises-rhabdomyolysis-cardiac arrhythmia-intellectual disability syndrome (OMIM:616878, occasional)
- TBC1D20 (TBC1 domain family member 20): Warburg micro syndrome 4 (OMIM:615663); Micro syndrome (ORPHA:2510, very frequent)
- TBC1D24: DOORS syndrome (ORPHA:79500, occasional); Progressive myoclonic epilepsy with dystonia (ORPHA:352596, very rare); DOORS syndrome (OMIM:220500, 8/28); 1 more
- TBC1D2B: neurodevelopmental disorder with seizures and gingival overgrowth (OMIM:619323, 2/4)
- TBC1D7: macrocephaly/megalencephaly syndrome, autosomal recessive (OMIM:248000)
- TBCD: Early-onset progressive diffuse brain atrophy-microcephaly-muscle weakness-optic atrophy syndrome (ORPHA:496641, frequent); early-onset progressive diffuse brain atrophy-microcephaly-muscle weakness-optic atrophy syndrome (OMIM:617193, 10/14)
- TBCE (tubulin folding cofactor E): encephalopathy, progressive, with amyotrophy and optic atrophy (OMIM:617207, 2/6); Early-onset progressive encephalopathy-spastic ataxia-distal spinal muscular atrophy syndrome (ORPHA:496756, occasional)
- TBX1: 22q11.2 deletion syndrome (ORPHA:567, occasional)
- TBX4 (T-box transcription factor 4): Tetraamelia-multiple malformations syndrome (ORPHA:3301, frequent)
- TCIRG1: autosomal recessive osteopetrosis 1 (OMIM:259700, 1/5); Dysosteosclerosis (ORPHA:1782, very frequent)
- TCTN1: Meckel syndrome (ORPHA:564, frequent)
- TCTN2: Meckel syndrome (ORPHA:564, frequent)
- TCTN3: Meckel syndrome (ORPHA:564, frequent)
- TEFM: combined oxidative phosphorylation deficiency 58 (OMIM:620451, 2/6)
- TFG: Autosomal recessive spastic paraplegia type 57 (ORPHA:431329, very frequent); hereditary spastic paraplegia 57 (OMIM:615658, 2/2)
- TGFB1: Camurati-Engelmann disease (ORPHA:1328, occasional)
- THG1L (tRNA-histidine guanylyltransferase 1 like): spinocerebellar ataxia, autosomal recessive 28 (OMIM:618800, 1/3)
- TIMM50: 3-methylglutaconic aciduria type 9 (OMIM:617698, 2/4); 3-methylglutaconic aciduria type 9 (ORPHA:505216, occasional)
- TIMM8A: Mohr-Tranebjaerg syndrome (ORPHA:52368, frequent)
- TK2: Autosomal recessive progressive external ophthalmoplegia (ORPHA:254886, occasional)
- TMEM107: Meckel syndrome (ORPHA:564, frequent)
- TMEM126A: autosomal recessive optic atrophy, OPA7 type (OMIM:612989)
- TMEM216: Retinitis pigmentosa (ORPHA:791, very frequent); Meckel syndrome (ORPHA:564, frequent)
- TMEM222: neurodevelopmental disorder with motor and speech delay and behavioral abnormalities (OMIM:619470, 1/17)
- TMEM231: Meckel syndrome (ORPHA:564, frequent)
- TMEM237 (transmembrane protein 237): Meckel syndrome (ORPHA:564, frequent); Joubert syndrome 14 (OMIM:614424, 1/14)
- TMEM53: craniotubular dysplasia, Ikegawa type (OMIM:619727, 1/5)
- TMEM63A: leukodystrophy, hypomyelinating, 19, transient infantile (OMIM:618688, 1/4)
- TMEM67: Meckel syndrome (ORPHA:564, frequent)
- TMTC3: lissencephaly 8 (OMIM:617255, 1/8); Cobblestone lissencephaly without muscular or ocular involvement (ORPHA:352682, frequent)
- TNFRSF11A: Juvenile Paget disease (ORPHA:2801, frequent); autosomal recessive osteopetrosis 7 (OMIM:612301); Dysosteosclerosis (ORPHA:1782, very frequent)
- TNFRSF11B: Juvenile Paget disease (ORPHA:2801, frequent)
- TNFSF11: autosomal recessive osteopetrosis 2 (OMIM:259710)
- TOE1: Pontocerebellar hypoplasia type 7 (ORPHA:284339, occasional); pontocerebellar hypoplasia type 7 (OMIM:614969, 2/4)
- TOP3A: Autosomal recessive progressive external ophthalmoplegia (ORPHA:254886, occasional)
- TOPORS: Retinitis pigmentosa (ORPHA:791, very frequent)
- TRAF7: cardiac, facial, and digital anomalies with developmental delay (OMIM:618164, 2/7)
- TRAK1 (trafficking kinesin protein 1): Non-specific early-onset epileptic encephalopathy (ORPHA:442835, very rare)
- TRAPPC11 (trafficking protein particle complex subunit 11): Triple A syndrome (ORPHA:869, occasional)
- TRAPPC12: early-onset progressive encephalopathy-hearing loss-pons hypoplasia-brain atrophy syndrome (OMIM:617669, 1/3); Early-onset progressive encephalopathy-hearing loss-pons hypoplasia-brain atrophy syndrome (ORPHA:500144, occasional)
- TSC1: Lymphangioleiomyomatosis (ORPHA:538, occasional)
- TSC2: Lymphangioleiomyomatosis (ORPHA:538, occasional)
- TSFM: fatal mitochondrial disease due to combined oxidative phosphorylation defect type 3 (OMIM:610505)
- TTC8: Retinitis pigmentosa (ORPHA:791, very frequent)
- TUB: Retinitis pigmentosa (ORPHA:791, very frequent)
- TUBB4A: leukodystrophy, hypomyelinating, 6 (OMIM:612438)
- TUBGCP2: pachygyria, microcephaly, developmental delay, and dysmorphic facies, with or without seizures (OMIM:618737, 1/5)
- TUBGCP4: Autosomal recessive chorioretinopathy-microcephaly syndrome (ORPHA:2518, frequent)
- TUBGCP6: Autosomal recessive chorioretinopathy-microcephaly syndrome (ORPHA:2518, frequent)
- TULP1: Retinitis pigmentosa (ORPHA:791, very frequent)
- TWIST1: Saethre-Chotzen syndrome (ORPHA:794, occasional)
- TWNK: mitochondrial DNA depletion syndrome 7 (hepatocerebral type) (OMIM:271245); Infantile-onset spinocerebellar ataxia (ORPHA:1186, very frequent)
- TXN2 (thioredoxin 2): combined oxidative phosphorylation deficiency 29 (OMIM:616811)
- TXNDC15: Meckel syndrome (ORPHA:564, frequent)
- UBA5: Non-specific early-onset epileptic encephalopathy (ORPHA:442835, very rare)
- UBE3B: Oculocerebrofacial syndrome, Kaufman type (ORPHA:2707, very frequent)
- UBE4B: 1p36 deletion syndrome (ORPHA:1606, occasional)
- UCHL1: early-onset progressive neurodegeneration-blindness-ataxia-spasticity syndrome (OMIM:615491, 6/6); spastic paraplegia 79A, autosomal dominant, with ataxia (OMIM:620221, 9/17)
- UFD1: 22q11.2 deletion syndrome (ORPHA:567, occasional)
- UFSP2: Non-specific early-onset epileptic encephalopathy (ORPHA:442835, very rare)
- USH2A (usherin): Retinitis pigmentosa (ORPHA:791, very frequent)
- VCAN: Wagner disease (OMIM:143200)
- VPS11: leukodystrophy, hypomyelinating, 12 (OMIM:616683); VPS11-related autosomal recessive hypomyelinating leukodystrophy (ORPHA:466934, frequent)
- VPS13B: Cohen syndrome (OMIM:216550); Cohen syndrome (ORPHA:193, occasional)
- VPS33A: mucopolysaccharidosis-plus syndrome (OMIM:617303, 6/13); Mucopolysaccharidosis-like syndrome with congenital heart defects and hematopoietic disorders (ORPHA:505248, frequent)
- VPS35L: 3C syndrome (ORPHA:7, occasional)
- VPS53: pontocerebellar hypoplasia type 2E (OMIM:615851, 1/2)
- VRK1: Pontocerebellar hypoplasia type 1 (ORPHA:2254, frequent)
- WARS2: neurodevelopmental disorder, mitochondrial, with abnormal movements and lactic acidosis, with or without seizures (OMIM:617710)
- WASHC5: 3C syndrome (ORPHA:7, occasional)
- WDR4: microcephaly, growth deficiency, seizures, and brain malformations (OMIM:618346, 1/2)
- WDR45: Beta-propeller protein-associated neurodegeneration (ORPHA:329284, occasional)
- WDR73: Galloway-Mowat syndrome 1 (OMIM:251300, 13/14); CAMOS syndrome (ORPHA:83472, very frequent)
- WFS1: Wolfram-like syndrome (OMIM:614296, 5/6); Wolfram syndrome 1 (OMIM:222300, 9/10); Wolfram syndrome (ORPHA:3463, very frequent); 1 more
- WNT3: Tetraamelia-multiple malformations syndrome (ORPHA:3301, frequent)
- WWOX: developmental and epileptic encephalopathy, 28 (OMIM:616211, 4/22); autosomal recessive spinocerebellar ataxia 12 (OMIM:614322, occasional)
- XPA: Xeroderma pigmentosum (ORPHA:910, very frequent)
- XPC: Xeroderma pigmentosum (ORPHA:910, very frequent)
- XPO1: 2p15p16.1 microdeletion syndrome (ORPHA:261349, very frequent)
- YAP1: Uveal coloboma-cleft lip and palate-intellectual disability (ORPHA:1473, occasional)
- YME1L1: optic atrophy 11 (OMIM:617302, 4/4)
- YWHAG: Non-specific early-onset epileptic encephalopathy (ORPHA:442835, very rare)
- ZEB2: Mowat-Wilson syndrome due to a ZEB2 point mutation (ORPHA:261552, occasional)
- ZFX: intellectual developmental disorder, X-linked, syndromic 37 (OMIM:301118, 1/18)
- ZNF408: Retinitis pigmentosa (ORPHA:791, very frequent)
- ZNF513: Retinitis pigmentosa (ORPHA:791, very frequent)
- ZNF592: CAMOS syndrome (ORPHA:83472, very frequent)
- ZNHIT3: PEHO syndrome (ORPHA:2836, very frequent); PEHO syndrome (OMIM:260565)
- ZPR1: growth restriction, hypoplastic kidneys, alopecia, and distinctive facies (OMIM:619321, 1/4)

Genes in whose patients this phenotype was looked for and not seen (4):
- SYNE1 (spectrin repeat containing nuclear envelope protein 1): autosomal recessive ataxia, Beauce type (OMIM:610743, 0/53)
- CTNNA2 (catenin alpha 2): cortical dysplasia, complex, with other brain malformations 9 (OMIM:618174, 0/7)
- EIF2B2 (eukaryotic translation initiation factor 2B subunit beta): leukoencephalopathy with vanishing white matter 2 (OMIM:620312, 0/2)
- TSEN54 (tRNA splicing endonuclease subunit 54): pontocerebellar hypoplasia type 2A (OMIM:277470, 0/25)

Further genes annotated to more specific terms (1):
PLEKHM1
